# seizures

Organism: Mus musculus (genes given as human orthologs)
Source: Harmonizome dataset MPO Gene-Phenotype Associations
Set type: phenotype
Association: gene-phenotype associations from phenotyping studies of knockout mice
Measurement: association by various assays depending on phenotype

Seizures are an intermittent abnormality of the central nervous system due to a sudden, excessive, disorderly discharge of cerebral neurons and characterized clinically by some combination of disturbance of sensation, loss of consciousness, impairment of psychic function, or convulsive movements. The term epilepsy is used to describe chronic, recurrent seizures. (Human Phenotype Ontology, HP_0001250)

Genes (279):
IL6 SCN2B CNTNAP4 SCN8A COL4A1 NOS1 LGI1 GABBR1 CHRNA5 DSCAM CSTB HTR1A SCN9A HTR2C GRIN2A CERS1 AP3D1 PLCL1 SLC9A1 ATP7A PLCB1 CDKN2A CA7 SYNJ1 KCNMB4
HEXA ASPA SHANK3 APOE LHX6 PLAUR SZT2 SLC10A4 HEXB SOX2 GABRA1 GAL GRIK2 TYRO3 SLC12A6 CDK5R1 FGF22 SLC17A5 GAN TAL2 RAI1 SYN1 CACNA1G PDGFRA HTR7
CREM DRD2 CACNA2D2 KCNAB2 MECP2 SEZ6 NID1 ADARB1 GFRA2 NRP2 CACNA1A FGF14 DNM1 MCOLN3 EFHC1 TCF12 KCNQ3 CLN8 FAIM2 NEUROD2 S1PR2 SERPINE2 CLN3 AIFM1 GRM5
NDUFS4 DGKD CHN1 OPRD1 ATAD1 DBNL PTGS2 CKB SLC12A5 PSAP CHRNB4 TINF2 ADAM22 SLC37A4 NPAS4 FCGR2B SLC1A3 PCMT1 PPP1R9B PURA PPT1 PRKAB1 ITPR1 AKT3 SLC17A8
DST JUN CLN6 MYO5A COMMD3-BMI1 CLCN3 AP3B2 STAM PPT2 PDE8A SCN1A NETO1 RYR2 CREBBP SLC9A6 CNTNAP2 CD3E SUMF1 KCNH3 TECTA SV2A RND3 SYNGAP1 KCNA2 SLC25A12
CACNB4 C1QA ACHE MSX2 BRAF BHLHE40 BLOC1S6 KCNQ2 IMPA1 NEU1 VCP ATRN DGKE OTC TEF ACP2 SCG5 ZNF24 PANX1 ELFN1 SOD2 ATCAY GRM7 PLP1 SYN2
CTSD SGCE P2RX6 G6PC1 NPY AMPH GNG3 BCKDK CFL1 HELT SLC7A8 SLC4A10 COL2A1 GLRA1 KCNJ11 SLC1A2 PLPPR4 GDI1 FMR1 HTR4 ATOX1 GLRA3 NOS3 TRIM3 TPP1
OTX1 ANK3 USP18 ADAMTS4 KCNC2 CNR1 GRIK5 GABRG2 NHLRC1 HDAC4 UNC13B ATP1A3 NEUROD1 TRPC5 FYN ADGRV1 FGF7 CHRNA4 GAD2 PRICKLE1 HTT PDYN HPRT1 PMP22 ARX
SNAP25 EPM2A TRPM7 SCN1B CAMK2A PITPNA GRIA3 KCNA4 PPARGC1A CIT BSN CLCN7 PRICKLE2 STX1B ELAVL3 CNP UBE3A FOSB SLC2A1 AKAP5 SLC18A3 APC2 SOX1 KLK8 FZD9
KCNJ6 HCN2 CNTN5 SLC6A11 USF1 MC2R GNAO1 MAPK10 GRIA2 DMTF1 SV2B NR4A3 ADRA2A CNTN2 CPLX1 SLC13A1 USF2 MAPT SPTBN2 HTRA2 HRH2 MT3 CACNG2 KCNA1 KCNK2
PTPRO THRB HCRTR1 SLC4A3 CHRNA7 PAH NPY2R AP3M2 KCTD10 GFAP SLC7A10 QKI GABRB3 MIR128-2 GRIN1 CDKL5 AVPR1B NAPB ATXN7 GABRD GABBR2 TRIM2 NOS2 CELF4 SCN5A
GRIA4 ALPL MBP ALDH5A1

Link: http://www.informatics.jax.org/searches/Phat.cgi?id=MP:0002064
